Phenotype: Abnormal glycosphingolipid metabolism
Species: Homo sapiens
Database: Human Phenotype Ontology gene annotations
Description: An abnormality of glycosphingolipid metabolism.
Identifier: HP:0004343
Synonyms: Abnormality of glycosphingolipid metabolism
Parent terms: is a Abnormality of glycolipid metabolism
Child terms with annotated genes: Ganglioside accumulation (3); Elevated circulating globotriaosylceramide concentration (1)

Genes with this phenotype in their diseases (4):
- ARSA (arylsulfatase A): Metachromatic leukodystrophy, adult form (ORPHA:309271, frequent); Metachromatic leukodystrophy, juvenile form (ORPHA:309263, frequent)
- HEXB (hexosaminidase subunit beta): Sandhoff disease (OMIM:268800)
- PSAP (prosaposin): Metachromatic leukodystrophy, adult form (ORPHA:309271, frequent); combined PSAP deficiency (OMIM:611721); Metachromatic leukodystrophy, juvenile form (ORPHA:309263, frequent)
- GLA (galactosidase alpha): Fabry disease (ORPHA:324, very frequent)

Further genes annotated to more specific terms (3):
GM2A, MCOLN1, HEXA
